Joubert syndrome and other neurological ciliopathies
Homo sapiens, PanelApp Australia gene panels (green: diagnostic grade; amber: borderline; red: low evidence)

This panel was developed and is maintained by VCGS. It contains genes associated with Joubert syndrome, Meckel Gruber syndrome and other ciliopathies where structural CNS abnormalities are prominent. Please consider also applying the Cerebellar and Pontocerebellar Hypoplasia panel in the presence of more non-specific cerebellar abnormalities and applying the Ciliopathy panel in the presence of additional clinical features suggestive of a multi-system ciliopathy.

Parent terms: is a Neurology and neurodevelopmental disorders

Genes on the panel (69):
- AHI1 (Abelson helper integration site 1): green, (biallelic; Joubert syndrome 3, MIM# 608629) PMID:15322546 PMID:15467982
- ARL13B (ARF like GTPase 13B): green, (biallelic; Joubert syndrome 8, MIM# 612291) PMID:18674751 PMID:25138100
- ARL3 (ARF like GTPase 3): green, (biallelic; Joubert syndrome 35 MIM#618161) PMID:30269812 PMID:16565502
- ARMC8 (armadillo repeat containing 8): red, (unknown)
- ARMC9 (armadillo repeat containing 9): green, (biallelic; Joubert syndrome 30, MIM#	617622) PMID:28625504
- B9D1 (B9 domain containing 1): green, (biallelic; Ciliopathy, MONDO:0005308, B9D1-related) PMID:24886560 PMID:21493627
- B9D2 (B9 domain containing 2): green, (biallelic; Joubert syndrome 34, MIM# 614175; Meckel syndrome 10, MIM# 614175) PMID:26092869 PMID:21763481
- C2CD3 (C2 domain containing 3 centriole elongation regulator): green, (biallelic; Orofaciodigital syndrome XIV	615948)
- CBY1 (chibby 1, beta catenin antagonist): green, (biallelic; intellectual disability; cerebellar ataxia) PMID:33131181 PMID:25103236
- CC2D2A (coiled-coil and C2 domain containing 2A): green, (biallelic; Joubert syndrome 9, MIM# 612285; Meckel syndrome 6, MIM# 612284) PMID:18387594 PMID:18950740
- CCDC28B (coiled-coil domain containing 28B): amber, (biallelic; Joubert syndrome) PMID:32139166
- CENPF (centromere protein F): amber, (biallelic; Stromme syndrome (MIM#243605)) PMID:25564561 PMID:28407396
- CEP104 (centrosomal protein 104): green, (biallelic; Joubert syndrome 25, MIM# 616781; MONDO:0014770) PMID:26477546
- CEP120 (centrosomal protein 120): green, (biallelic; Joubert syndrome 31, MIM#	617761) PMID:27208211 PMID:33486889
- CEP290 (centrosomal protein 290): green, (biallelic; Joubert syndrome 5, MIM# 610188; Meckel syndrome 4, MIM# 611134) PMID:16682973 PMID:16682970
- CEP41 (centrosomal protein 41): green, (biallelic; Joubert syndrome 15, MIM# 614464) PMID:22246503
- CEP76 (centrosomal protein 76): amber, (biallelic; complex neurodevelopmental disorder MONDO:0100038; Joubert syndrome)
- CILK1 (ciliogenesis associated kinase 1): amber, (biallelic; Endocrine-cerebroosteodysplasia (MIM#612651)) PMID:19185282 PMID:27069622
- CPLANE1 (ciliogenesis and planar polarity effector complex subunit 1): green, (biallelic; Joubert syndrome 17, MIM# 614615; MONDO:0013824) PMID:22425360 PMID:24178751
- CSPP1 (centrosome and spindle pole associated protein 1): green, (biallelic; Joubert syndrome 21, MIM# 615636; MONDO:0014288) PMID:24360808 PMID:24360803
- DDX59 (DEAD-box helicase 59): green, (biallelic; Orofaciodigital syndrome V (MIM#174300)) PMID:29127725 PMID:23972372
- DHCR7 (7-dehydrocholesterol reductase): amber, (biallelic; Smith-Lemli-Opitz syndrome (MIM#270400)) PMID:23059950
- EVC (EvC ciliary complex subunit 1): amber, (biallelic; Ellis-van Creveld syndrome (MIM#225500)) PMID:23220543
- FAM149B1 (family with sequence similarity 149 member B1): green, (biallelic; Joubert; Ciliopathy)
- FOXC1 (forkhead box C1): red, (unknown)
- GLI3 (GLI family zinc finger 3): amber, (monoallelic; Greig cephalopolysyndactyly syndrome (MIM#175700); Pallister-Hall syndrome (MIM#146510))
- HYLS1 (HYLS1 centriolar and ciliogenesis associated): amber, (biallelic; Hydrolethalus syndrome	236680)
- IFT74 (intraflagellar transport 74): green, (biallelic; Joubert syndrome 40, MIM# 619582)
- INPP5E (inositol polyphosphate-5-phosphatase E): green, (biallelic; Joubert syndrome 1, MIM# 213300; MONDO:0008944) PMID:19668216 PMID:32139166
- KATNIP (katanin interacting protein): green, (biallelic; Joubert syndrome 26, MIM# 616784) PMID:26714646 PMID:27245168
- KIAA0586 (KIAA0586): green, (biallelic; Joubert syndrome 23	616490; Short-rib thoracic dysplasia 14 with polydactyly	616546)
- KIAA0753 (KIAA0753): green, (biallelic; ?Orofaciodigital syndrome XV	617127; Joubert syndrome 38, MIM#	619476) PMID:28220259
- KIF7 (kinesin family member 7): green, (biallelic; Joubert syndrome 12, MIM# 200990; Acrocallosal syndrome, MIM# 200990) PMID:21552264 PMID:21633164
- LAMA1 (laminin subunit alpha 1): green, (biallelic; Poretti-Boltshauser syndrome, MIM#	615960) PMID:34423300
- LAMC1 (laminin subunit gamma 1): red, (unknown)
- MKS1 (MKS transition zone complex subunit 1): green, (biallelic; Joubert syndrome 28, MIM# 617121; MONDO:0014928) PMID:17377820 PMID:24886560
- NID1 (nidogen 1): amber, (monoallelic; Dandy-Walker malformation and occipital cephalocele; Hydrocephalus with or without seizures) PMID:23674478 PMID:25558065
- NPHP1 (nephrocystin 1): green, (biallelic; Joubert syndrome 4, MIM# 609583) PMID:15138899 PMID:32139166
- NPHP3 (nephrocystin 3): amber, (biallelic; Meckel syndrome 7, MIM# 267010) PMID:18371931
- OFD1 (OFD1 centriole and centriolar satellite protein): green, (x-linked; Joubert syndrome 10, MIM# 300804) PMID:19800048 PMID:22353940
- PDE6D (phosphodiesterase 6D): green, (biallelic; Joubert syndrome 22, OMIM #615665) PMID:24166846 PMID:30423442
- PIBF1 (progesterone immunomodulatory binding factor 1): green, (biallelic; Joubert syndrome 33, OMIM #617767) PMID:26167768 PMID:30858804
- POC1B (POC1 centriolar protein B): red, (biallelic; Cone-rod dystrophy 20	615973) PMID:31390656
- RPGRIP1L (RPGRIP1 like): green, (biallelic; Joubert syndrome 7, MIM# 611560; Meckel syndrome 5, MIM# 611561) PMID:17558409 PMID:17558407
- SCLT1 (sodium channel and clathrin linker 1): red, (biallelic; Orofaciodigital syndrome type IX; Senior-Loken syndrome) PMID:32253632
- SLC30A7 (solute carrier family 30 member 7): amber, (monoallelic; Joubert syndrome (MONDO:0018772), SLC30A7-related)
- SUFU (SUFU negative regulator of hedgehog signaling): green, (both monoallelic and biallelic; Joubert syndrome 32, MIM#617757; Neurodevelopmental disorder, MONDO:0700092, SUFU-related) PMID:28965847 PMID:34675124
- TCTN1 (tectonic family member 1): green, (biallelic; Joubert syndrome 13, MIM# 614173; MONDO:0013608) PMID:21725307 PMID:26477546
- TCTN2 (tectonic family member 2): green, (biallelic; Joubert syndrome 24, MIM# 616654; MONDO:0014724) PMID:21462283 PMID:21565611
- TCTN3 (tectonic family member 3): green, (biallelic; Joubert syndrome 18, MIM# 614815; MONDO:0013896) PMID:22883145 PMID:32139166
- TMEM107 (transmembrane protein 107): amber, (biallelic; Meckel syndrome 13 (MIM#617562); Orofaciodigital syndrome XVI (MIM#617563)) PMID:26595381 PMID:26123494
- TMEM138 (transmembrane protein 138): green, (biallelic; Joubert syndrome 16, MIM# 614465; MONDO:0013764) PMID:22282472 PMID:28102635
- TMEM216 (transmembrane protein 216): green, (biallelic; Joubert syndrome 2, MIM# 608091; MONDO:0011963) PMID:20036350 PMID:20512146
- TMEM218 (transmembrane protein 218): green, (biallelic; Joubert syndrome 39, MIM#619562; retinal dystrophy) PMID:33791682 PMID:25161209
- TMEM231 (transmembrane protein 231): green, (biallelic; Joubert syndrome 20, MIM# 614970; MONDO:0013994) PMID:23012439 PMID:23349226
- TMEM237 (transmembrane protein 237): green, (biallelic; Joubert syndrome 14, MIM# 614424) PMID:22152675
- TMEM67 (transmembrane protein 67): green, (biallelic; Joubert syndrome 6, MIM# 610688; Meckel syndrome 3, MIM# 607361) PMID:16415887 PMID:17377820
- TOGARAM1 (TOG array regulator of axonemal microtubules 1): green, (biallelic; Joubert syndrome 37, MIM# 619185) PMID:32747439 PMID:32453716
- TOPORS (TOP1 binding arginine/serine rich protein, E3 ubiquitin ligase): amber, (biallelic; Joubert syndrome, MONDO:0018772, TOPORS-related) PMID:34132027
- TTC21B (tetratricopeptide repeat domain 21B): red, (unknown) PMID:21258341
- TXNDC15 (thioredoxin domain containing 15): green, (biallelic; Meckel syndrome 14, MIM# 619879) PMID:41518077 PMID:39679447
- VLDLR (very low density lipoprotein receptor): red, (biallelic; Cerebellar hypoplasia and mental retardation with or without quadrupedal locomotion 1, MIM# 224050)
- VPS13B (vacuolar protein sorting 13 homolog B): amber, (biallelic; Cohen syndrome (MIM# 216550))
- WDR81 (WD repeat domain 81): red, (biallelic; Cerebellar ataxia, mental retardation, and dysequilibrium syndrome 2 610185; Hydrocephalus, congenital, 3, with brain anomalies 617967) PMID:28556411 PMID:21885617
- WNT1 (Wnt family member 1): red, (biallelic; Osteogenesis imperfecta, type XV (MIM#615220)) PMID:26671912 PMID:23499309
- ZIC1 (Zic family zinc finger 1): red, (monoallelic; Structural brain anomalies with impaired intellectual development and craniosynostosis (MIM#618736)) PMID:26340333 PMID:9412507
- ZIC4 (Zic family zinc finger 4): red, (unknown) PMID:21204220 PMID:15338008
- ZNF423 (zinc finger protein 423): amber, (both monoallelic and biallelic (but biallelic mutations cause a more severe disease form); Joubert syndrome 19 (MIM#614844)) PMID:22863007
- ZSWIM6 (zinc finger SWIM-type containing 6): amber, (monoallelic; Acromelic frontonasal dysostosis (MIM#603671); Neurodevelopmental disorder with movement abnormalities, abnormal gait, and autistic features, MIM#617865) PMID:25105228 PMID:28213462
